Organism: Homo sapiens
Source: Probes & Drugs

Targets (7):
- GABRA1 (gamma-aminobutyric acid type A receptor subunit alpha1): inverse agonist; biochemical pActivity 9.09
- GABRA2 (gamma-aminobutyric acid type A receptor subunit alpha2): inverse agonist; biochemical pActivity 9.09
- GABRA3 (gamma-aminobutyric acid type A receptor subunit alpha3): inverse agonist; biochemical pActivity 9.1
- GABRA4 (gamma-aminobutyric acid type A receptor subunit alpha4): biochemical pActivity 6.4
- GABRA5 (gamma-aminobutyric acid type A receptor subunit alpha5): inverse agonist; biochemical pActivity 8.85
- GABRB3 (gamma-aminobutyric acid type A receptor subunit beta3): biochemical pActivity 6.4
- GABRG2 (gamma-aminobutyric acid type A receptor subunit gamma2): biochemical pActivity 6.4

Compound: MRK-016
